Organism: Mus musculus
Source: NCI-Nature Pathway Interaction Database, Enrichment Map gene sets
Note: members projected from human orthologs

Genes (62):
Gtf2h2, Hmgcs2, Lgals1, Tsc2, Rbl1, Tmeff2, Bcl2, Zbtb17, Hdac1, Cebpd, Spi1, Fth1, Nfyc, Pdgfrb, Wnt5a, Ndrg2, Smad4, Gfi1, Ptpa, Hdac3, Itgb1, Gadd45a, Ndrg1, Id2, Cdkn1a,
Zfp36l1, Aldh9a1, Cdkn2b, Tjp2, Dntt, Sp1, Smad2, Irf8, Brca1, Dnmt3a, Sfrp1, Slc11a1, Col1a2, Myc, Nfyb, Ccl5, Ccnd1, Itga6, Csde1, Max, Mxd4, Cebpa, Nfya, Cflar, Creb1,
Dkk1, Itgb4, Tbp, Foxo3, Clu, Cdkn1b, Smad3, Ddit3, Ep300, Sfxn3, Tmem126a, Erbb2

Pathway: Validated targets of C-MYC transcriptional repression
